microRNA set: Elovl4
Species: Mus musculus
Database: miEAA, miRTarBase mature

microRNAs (1):
- mmu-miR-297a-5p
